Organism: Homo sapiens
Source: Harmonizome dataset CTD Gene-Chemical Interactions
Set type: chemical
Association: gene-chemical associations by manual literature curation
Measurement: association by literature curation

Genes (91):
CXCL8, ITGAX, COL18A1, MAP2K1, ABCC1, FGA, CRP, DES, FCGR2A, MAPT, SELL, CASP3, TNF, E2F1, FGF3, PXN, FGFR1, EGFR, HGF, CCL2, EGF, RELA, PDGFB, SELP, APCS,
FGF23, AKT1, C5, MYC, PLG, F10, CXCR4, HPSE, S100A6, FGFR3, PF4, FGF4, VEGFA, C3, FGF1, CR1, MMP2, FGF19, HRG, MAPK3, FGFR2, KRT18, SERPINC1, CDKN1B, ACTA2,
PTK2, RB1, CD40LG, FOS, MAPK1, MMP1, JUN, PROC, FGF5, GATA4, CASP12, CCL11, FGFR4, EDN1, NFATC3, BCL2, F2, FGF7, CXCL2, MAP2K2, S100A1, AGT, FGF2, CXCL12, BAX,
FAS, MET, TP53, PLAT, CDKN1A, MMP9, F2R, PPBP, FGF10, SERPINE1, ITGAM, CAT, LPL, IL6, S100B, CACNA1E

Set: Heparin
A highly sulfated linear glycosaminoglycan comprising complex patterns of uronic acid-(1->4)-D-glucosamine repeating subunits. Used as an injectable anticoagulant, it has the highest negative charge density of any known biological molecule. (Chemical Entities of Biological Interest Ontology, CHEBI_28304)
Link: http://ctdbase.org/detail.go?type=chem&acc=D006493
